# Stomatitis and mucositis

Organism: Homo sapiens
Source: Enrichr library PheWeb 2019
Set type: genes mapped to variants associated with a trait
Resource: http://pheweb.sph.umich.edu/

Genes (20):
- SH3RF2 (SH3 domain containing ring finger 2)
- GRIA1 (glutamate ionotropic receptor AMPA type subunit 1)
- IGLON5 (IgLON family member 5)
- SEZ6L (seizure related 6 homolog like)
- PRKCQ (protein kinase C theta)
- ZDHHC19 (zDHHC palmitoyltransferase 19)
- PCBP3 (poly(rC) binding protein 3)
- ERVFRD-1 (endogenous retrovirus group FRD member 1, envelope)
- LINC00923 (long independently transcribed non-coding RNA 923)
- SMIM13 (small integral membrane protein 13)
- PBLD (phenazine biosynthesis like protein domain containing)
- AGMO (alkylglycerol monooxygenase)
- NAP1L2 (nucleosome assembly protein 1 like 2)
- PIGR (polymeric immunoglobulin receptor)
- ELMO1 (engulfment and cell motility 1)
- ACVR2A (activin A receptor type 2A)
- REV3L (REV3 like, DNA directed polymerase zeta catalytic subunit)
- SYNCRIP (synaptotagmin binding cytoplasmic RNA interacting protein)
- HS3ST3A1 (heparan sulfate-glucosamine 3-sulfotransferase 3A1)
- ATOH7 (atonal bHLH transcription factor 7)
